Organism: Drosophila melanogaster
Source: Gene Ontology annotations
Aspect: biological process
Evidence codes: IDA direct assay; IMP mutant phenotype; TAS traceable author statement

Genes annotated directly (4):
- Dup99B (Ductus ejaculatorius peptide 99B): involved in, TAS PMID:14504657
- SIFa (SIFamide): involved in, IMP PMID:17126293
- Abd-B (Abdominal B): involved in, IMP PMID:23555301
- SP (Sex Peptide): involved in, IDA PMID:3135120

Further genes annotated to more specific terms (14):
- Acp32CD (Accessory gland protein 32CD)
- Acp33A (Accessory gland-specific peptide 33A)
- Acp36DE (Accessory gland protein 36DE)
- Acp98AB (Accessory gland protein 98AB)
- antr (antares)
- aqrs (aquarius)
- EbpII (Ejaculatory bulb protein II)
- egh (egghead)
- Esp (Epidermal stripes and patches)
- frma (fra mauro)
- hdly (hadley)
- intr (intrepid)
- Sems (Seminase)
- SPR (Sex peptide receptor)

GO term: negative regulation of female receptivity
Any process that stops, prevents or reduces the receptiveness of a female to male advances.
Identifier: GO:0007621
Synonyms: down regulation of female receptivity; down-regulation of female receptivity; downregulation of female receptivity
Parent terms: is a regulation of female receptivity
Child terms with annotated genes: negative regulation of female receptivity, post-mating (16)
